Relations of Homo sapiens HTN1 in MSigDB transcription factor motif sets, through Pathway Commons

HTN1 has its expression controlled by CDX2; CREB1; DDIT3; E4F1; FOXC1; FOXD3; FOXF2; FOXJ1; FOXN1; FOXO1; FOXO3; FOXO4; GTF2A1; GTF2A2; HNF1A; HNF4A; HSF1; HSF2; KAT2B; LEF1; MAZ; MECOM; MYB; MYOD1; MYOG.
HTN1 has its expression controlled by NKX2-1; NR1H4; NR3C1; NRF1; PITX2; POU2F1; PPARA; RXRA; SF1; SMAD3; SP1; SPZ1; SRF; TEAD1; TEF; VDR; VSX1.